Organism: Rattus norvegicus
Source: miRDB v6.0
Method: targets predicted by MirTarget, scored from 50 to 100; a score above 80 is most likely real

Predicted targets, score 80 to 90 (19):
- Atp5f1c (ATP synthase F1 subunit gamma)
- Calcr (calcitonin receptor)
- Cltc (clathrin heavy chain)
- Colec12 (collectin sub-family member 12)
- Cpm (carboxypeptidase M)
- Crebl2 (cAMP responsive element binding protein-like 2)
- Dag1 (dystroglycan 1)
- Dcun1d5 (defective in cullin neddylation 1 domain containing 5)
- Disp2 (dispatched RND transporter family member 2)
- Eif3j (eukaryotic translation initiation factor 3, subunit J)
- Gabarapl1 (GABA type A receptor associated protein like 1)
- Il22ra1 (interleukin 22 receptor subunit alpha 1)
- Lhfpl2 (LHFPL tetraspan subfamily member 2)
- Pea15 (proliferation and apoptosis adaptor protein 15)
- Peli2 (pellino E3 ubiquitin protein ligase family member 2)
- Rab32 (RAB32, member RAS oncogene family)
- Rbsn (rabenosyn, RAB effector)
- Shpk (sedoheptulokinase)
- Stat1 (signal transducer and activator of transcription 1)

Predicted targets, score 90 to 100 (3):
- Ddx6 (DEAD-box helicase 6)
- Lrrc7 (leucine rich repeat containing 7)
- Mrm3 (mitochondrial rRNA methyltransferase 3)

microRNA: rno-miR-3551-5p
